Organism: Homo sapiens
Source: DisGeNET, curated associations
Class: Neoplastic Process

Associated genes (61):
- FLT3 (fms related receptor tyrosine kinase 3): score 0.80; CGI, CTD, UNIPROT; 0 papers
- PAX5 (paired box 5): score 0.70; CGI, CTD, UNIPROT; 2 papers
- IKZF1 (IKAROS family zinc finger 1): score 0.70; CGI, CTD; 1 papers
- NBN (nibrin): score 0.63; CTD, GENOMICS_ENGLAND; 2 papers
- ABL1 (ABL proto-oncogene 1, non-receptor tyrosine kinase): score 0.60; CGI, CTD; 2 papers
- CRLF2 (cytokine receptor like factor 2): score 0.60; CGI, CTD; 1 papers
- SH2B3 (SH2B adaptor protein 3): score 0.53; CGI, GENOMICS_ENGLAND; 1 papers
- BCR (BCR activator of RhoGEF and GTPase): score 0.50; CTD; 0 papers
- ARID5B (AT-rich interaction domain 5B): score 0.48; CTD; 2 papers
- TAL1 (TAL bHLH transcription factor 1, erythroid differentiation factor): score 0.46; CTD; 0 papers
- NUP214 (nucleoporin 214): score 0.42; CTD; 0 papers
- LIG4 (DNA ligase 4): score 0.41; GENOMICS_ENGLAND; 1 papers
- RUNX1 (RUNX family transcription factor 1): score 0.40; CTD; 1 papers
- CDKN2A (cyclin dependent kinase inhibitor 2A): score 0.40; CTD; 1 papers
- ERG (ETS transcription factor ERG): score 0.40; CTD; 1 papers
- ETV6 (ETS variant transcription factor 6): score 0.40; CTD; 1 papers
- GNB1 (G protein subunit beta 1): score 0.40; CTD; 0 papers
- HLF (HLF transcription factor, PAR bZIP family member): score 0.40; CTD; 1 papers
- JAK2 (Janus kinase 2): score 0.40; CGI; 0 papers
- KMT2A (lysine methyltransferase 2A): score 0.40; CTD; 2 papers
- MTHFR (methylenetetrahydrofolate reductase): score 0.40; CTD; 1 papers
- ABCB1 (ATP binding cassette subfamily B member 1): score 0.40; CTD; 1 papers
- TAL2 (TAL bHLH transcription factor 2): score 0.40; CTD; 0 papers
- TCF3 (transcription factor 3): score 0.40; CTD; 1 papers
- TP53 (tumor protein p53): score 0.40; CTD; 1 papers
- CEBPE (CCAAT enhancer binding protein epsilon): score 0.35; CTD; 1 papers
- CREBBP (CREB binding lysine acetyltransferase): score 0.35; CGI; 0 papers
- NQO1 (NAD(P)H quinone dehydrogenase 1): score 0.35; CTD; 2 papers
- SLC19A1 (solute carrier family 19 member 1): score 0.35; CTD; 1 papers
- JAK1 (Janus kinase 1): score 0.34; CGI; 0 papers
- DUX4 (double homeobox 4): score 0.34; CTD; 1 papers
- EP300 (EP300 lysine acetyltransferase): score 0.33; CGI; 0 papers
- IDH1 (isocitrate dehydrogenase (NADP(+)) 1): score 0.33; CTD; 1 papers
- JAK3 (Janus kinase 3): score 0.33; CGI; 0 papers
- NT5C2 (5'-nucleotidase, cytosolic II): score 0.33; CTD; 1 papers
- PAG1 (phosphoprotein membrane anchor with glycosphingolipid microdomains 1): score 0.33; CTD; 1 papers
- CASP8 (caspase 8): score 0.32; CTD; 1 papers
- IL7R (interleukin 7 receptor): score 0.32; CGI; 0 papers
- RB1 (RB transcriptional corepressor 1): score 0.32; CTD; 1 papers
- P2RY8 (P2Y receptor family member 8): score 0.32; CTD; 1 papers
- ARNT (aryl hydrocarbon receptor nuclear translocator): score 0.31; CTD; 1 papers
- CDK6 (cyclin dependent kinase 6): score 0.31; CTD; 1 papers
- CYP1B1 (cytochrome P450 family 1 subfamily B member 1): score 0.31; CTD; 1 papers
- CYP2E1 (cytochrome P450 family 2 subfamily E member 1): score 0.31; CTD; 1 papers
- EPHX1 (epoxide hydrolase 1): score 0.31; CTD; 1 papers
- NOTCH2 (notch receptor 2): score 0.31; CGI; 0 papers
- VPREB1 (V-set pre-B cell surrogate light chain 1): score 0.31; CTD; 1 papers
- NSD2 (nuclear receptor binding SET domain protein 2): score 0.31; CTD; 1 papers
- XRCC1 (X-ray repair cross complementing 1): score 0.31; CTD; 1 papers
- IKZF2 (IKAROS family zinc finger 2): score 0.31; CTD; 1 papers
- NAT2 (N-acetyltransferase 2): score 0.30; CTD; 1 papers
- BLM (BLM RecQ like helicase): score 0.30; GENOMICS_ENGLAND; 1 papers
- CYP1A2 (cytochrome P450 family 1 subfamily A member 2): score 0.30; CTD; 1 papers
- CYP2C8 (cytochrome P450 family 2 subfamily C member 8): score 0.30; CTD; 1 papers
- FPGS (folylpolyglutamate synthase): score 0.30; CTD; 1 papers
- HCK (HCK proto-oncogene, Src family tyrosine kinase): score 0.30; CTD; 1 papers
- HOXD4 (homeobox D4): score 0.30; CTD; 1 papers
- MTRR (5-methyltetrahydrofolate-homocysteine methyltransferase reductase): score 0.30; CTD; 1 papers
- IKZF3 (IKAROS family zinc finger 3): score 0.30; CTD; 1 papers
- SETD2 (SET domain containing 2, histone lysine methyltransferase): score 0.30; UNIPROT; 2 papers
- PRDM14 (PR/SET domain 14): score 0.30; CTD; 1 papers

Disease: Precursor Cell Lymphoblastic Leukemia Lymphoma
UMLS: C1961102
